Relations of Homo sapiens NRAP in MSigDB transcription factor motif sets, through Pathway Commons

NRAP has its expression controlled by ESRRA; FOXF2; HNF4A; HOXA9; MEIS1; NR2F2; PITX2; PPARA; TLX2.